Relations of Homo sapiens LPP in MSigDB transcription factor motif sets, through Pathway Commons

LPP has its expression controlled by ATF4; BACH1; BACH2; EBF2; FOXA2; FOXF2; FOXO4; HNF1A; JUN; MAZ; POU2F1; SRF; TP53.